Organism: Homo sapiens
Source: KEA3, PhosphoNetworks.rawKSI library
Content: substrates found on protein microarrays (PhosphoNetworks)

Substrates (20):
AGER, ASAP3, ATF6, BMX, CHEK2, CSRP3, DGCR8, FAM110D, GPBP1L1, LIG1, MAPK8, MLX, PDS5A, PINX1, RPS6KA2, SFMBT1, UHMK1, ZBTB18, ZHX1, ZNF223

Kinase: PLK1 (polo like kinase 1)
